Disease: functional gastric disease
Species: Caenorhabditis elegans
Database: Alliance of Genome Resources disease annotations
Identifier: DOID:1159
Parent terms: is a stomach disease
Evidence codes: IEA electronic annotation

Associated genes (4):
- lgc-7 (Ligand-Gated ion Channel): implicated via orthology, IEA based on HTR3A (Hsa)
- mod-5 (Transporter): implicated via orthology, IEA based on SLC6A4 (Hsa)
- lgc-6 (Neurotransmitter-gated ion-channel ligand-binding domain-containing protein): implicated via orthology, IEA based on HTR3A (Hsa)
- lgc-8 (Ligand-Gated ion Channel): implicated via orthology, IEA based on HTR3A (Hsa)
